TRIB2
Homo sapiens, miEAA, miRTarBase mature

microRNAs (19):
- hsa-let-7c-5p
- hsa-miR-106b-5p
- hsa-miR-1297
- hsa-miR-4482-3p
- hsa-miR-4768-5p
- hsa-miR-511-5p
- hsa-miR-548ac
- hsa-miR-548bb-3p
- hsa-miR-548d-3p
- hsa-miR-548h-3p
- hsa-miR-548z
- hsa-miR-6833-3p
- hsa-miR-6845-3p
- hsa-miR-6873-3p
- hsa-miR-6880-3p
- hsa-miR-6886-3p
- hsa-miR-7159-3p
- hsa-miR-942-5p
- hsa-miR-99a-5p
